Organism: Homo sapiens
Source: Harmonizome dataset HPA Cell Line Gene Expression Profiles
Set type: cell line
Association: gene-cell line associations by differential expression of gene across cell lines
Measurement: gene expression by RNA-seq

High expression (1277):
GLRX2 PLSCR1 SLC24A5 RASSF3 PMEL CDK2 MLANA SKIC8 CAPN3 AMMECR1L ARMC9 PLEKHM2 ZC3H13 SLC41A3 HTR2B PIGA UBLCP1 GPR137B HSPBAP1 COX7A2L ASAH1 BEST1 ZFYVE16 C11orf24 SLC16A6
ATP6V1B2 ATP1A1 KMT5B SNRPB2 NCK2 ZCCHC9 IL1RAP SSU72 SLC27A1 S100A1 IFIT1 GLCE RAB6A RBM4B MXI1 ADPRM DCT BCAN ITPKB RCE1 LRRC39 ZCCHC17 INPP5F TBC1D20 ENTPD6
TBC1D16 IGSF8 BFAR MAD2L1BP CHKA TYRP1 SPCS2 CCDC171 RETSAT SYF2 BCL2L13 SLC31A1 CTNNB1 TBC1D7 YIPF1 TRIB3 TTC19 PARP9 HINT3 USP53 TM2D1 DPH5 WARS1 KIN MAP1LC3B2
SARS1 DLL3 HSCB ACSL3 CITED1 WDR45 FAM53B FARP2 TRAK2 MITF RETREG2 DDIT3 GSTO1 MRPL48 WDR11 GOT1 SLC1A4 SEPTIN4 STX7 RHOQ QDPR MAP3K11 TAF7L GPR143 PACSIN2
TTYH2 BIN3 DET1 CTH FLACC1 PRKAR1A VAT1 UBXN1 RCAN1 METTL23 TACR2 TLNRD1 PRKAB2 MAP1LC3B IL12RB2 DSTYK DENND10 ZFAND3 SLC23A2 TCEA1 BBS5 MIMS2 GORAB ISG20 SLC25A4
TXNDC9 APOE SESN2 ATP6V1E1 C5orf24 HSPA9 MELTF METTL9 VGF ZNF674 ST20 FBXW11 DRAM2 CEBPB CBX4 NFKBIL1 LRRC8D CA14 IFI6 STX3 RAB6C IFIT3 HADHB EIF4EBP1 FABP3
PSEN2 FBXO7 PHGDH RPL36A MED8 RPL18A RAB38 PRRT1 PLP1 ETV5 NR4A3 PANK2 IQCH PSAT1 DTX3L ABL2 USP18 SLC45A2 AP5B1 SDCBP TUBB3 NKAP SP100 MAFF BRMS1
MX1 ZZZ3 HS1BP3 MSRB2 SLC67A1-AS MOSPD2 CHAC1 NR4A1 UBAP1L ST6GALNAC2 ZFYVE27 CD63 PYURF HELZ2 TNFRSF14 C5orf22 ACAD11 FBXO25 TTL USF2 FAM180B TIMMDC1 RRAGC UBE2B GRPEL2
PLA1A AP1S2 HMG20B EIF1B IFI35 SOX10 STRADB HEATR5A SHC4 LYPLAL1 PYGB ACP5 BPHL GRSF1 CYP4V2 GNPTAB OSGEPL1 NDUFV1-DT FLOT1 RNF13 MIA SLC25A34 HEXA RWDD3 ZMYND12
FAM167B ADPRS TYW5 PRKD3 ZMYM5 PLD1 SLC66A1 UBXN2A CNIH1 TDRD7 THEM4 ACTR10 IFI44L UBL3 PGAP6 YTHDF2 NFE2L2 R3HCC1L MMACHC EIF2AK2 CYSTM1 NAB2 PLEKHA4 DAAM2 GPNMB
OCA2 ZNF697 DCLRE1C IFRD1 RNF14 PPP1R15A DDX60 IMMP2L RBCK1 RCAN3 GGNBP2 CTSF EGR3 GLMP RAB32 TIGD6 STXBP1 C18ORF21 ABHD17C ZNF706 IL24 LYST SRFBP1 SPSB1 CDK5R1
SLC3A2 ATP6V1G1 LYSET DYNLT3 IGSF11 KLF9 XRRA1 HMGN4 RIGI SLC30A1 ISY1-RAB43 BCL2A1 ST3GAL6 AVPI1 TMEM230 CSNK1G3 GJC3 CPT2 CHCHD6 RAMAC RNF185 LAMTOR1 CYP27A1 ITGA7 ARHGEF2
PCK2 SEC11A STPG1 CABLES1 HPS5 PRKAG1 COG3 PPFIA1 BTG1 TP53RK FOXP3 LTAP1 GOLGA6L9 LRRIQ3 TPCN2 S100B ZFAND6 ZXDC CGGBP1 ANKS1A RBM4 THAP1 MOSMO STK32A ATP6V1H
WDFY1 RPL9 SERPINA3 SLC16A4 SERPINE2 CPB2 CLCN7 WIPI1 MMUT ROPN1B MMP17 USH2A ABTB1 SLC39A6 RPL17 TRIM38 CPOX SNHG32 IFT81 HLA-A TTC1 IFNGR2 CCS STKLD1 MIMS1
LTO1 POLR1D TMEM68 IFI27 TEKTIP1 COA4 GPATCH3 SHFL ZNF644 NLK RMP64 THAP3 DHX58 BAIAP2L2 GIT1 SH3TC1 ZNF654 MOCOS LBX2 ATP6V1C1 AIP CREBL2 GPM6B CREBRF MFSD12
EGFL8 CDC16 PTTG1IP ACVR1 QPCT UPP1 CAMTA2 MAP2K2 CSPG4 DTD1 ESRRA USP48 STAT1 MRPL44 DHFR2 C1orf50 NAT9 TFAP2E ETFRF1 FBXO44 TRUB1 KIF16B PSAP SIRT5 YIPF4
SLC25A36 CSNK1A1L SIRPA HEY1 ODF2L TNFRSF19 RAB24 CREM ARSG PI15 LDB3 TRAPPC3 ARIH1 CRYL1 C9orf85 MBP IER5 PIERCE2 RFNG AHCYL1 HMCN1 TOB2 PIR KCNE1 TESK2
DUSP10 MEX3C ZRANB1 EIF2S2 ACOT7 BET1 SMPDL3A PCGF1 LRIG2 CNP PRR7 PPP6R3 PCDHGA11 LARS1 UBE2W MAD1L1 P2RX4 EEF1A1 SDC3 MCRIP1 RABGGTB PPT2 TCFL5 EIF1 LRGUK
WDR93 SDHAF2 PELI3 TAS2R14 NUDT4 UBE2D2 BAMBI CAMLG MEF2A TAX1BP1 BNIP1 CCDC112 FEM1B C12orf76 IFIH1 EGR2 FAXDC2 SAT1 HIBCH IRF7 MAP2K5 MEIG1 CHL1 MIGA1 LGALS3
HSD11B1L FAM89A ATF4 ACSBG1 VEGFB FMN1 PPCS IRF9 LGI4 CTBS SLAMF7 PGM1 AGO4 DDIT4 OPHN1 TMEM268 ETF1 RPL12 BATF2 SLC19A2 MTX2 RCHY1 GFPT1 RGS12 PAAF1
HES6 PHC2 RPS27 ZNF622 SORT1 RPS10 SCUBE2 B3GAT3 KLF6 PLA2G4C NANOS1 TIPRL RILPL1 LZTS2 NEDD4L CEACAM1 RAB3GAP2 FAM78B UROS DHRS12 FADD OSTM1 ZC3H11D ISG15 DNAJB2
KDM4A GOLGA7B H3-5 PARP6 SP110 RPL22 NRBF2 USP6 B3GNT1 MORF4L1 HRK TRIM62 TRPV2 UBALD2 TANGO2 NSG1 TANC1 LSM10 SAMD13 RPL21 PTTG1 HMGCL BMPR2 RPP38 CTSK
CD58 RPF1 PREPL ANKRD28 FAM222B SSH1 PCBP4 DHRS7 TMEM17 CGRRF1 HPS4 TAF12 ATOX1 MRPS10 TPST1 TMEM255A C1orf216 POU3F1 GPAT4 SNX9 GK A2M SYTL5 C6orf47 KCTD13
RBM43 FCRLA STAMBPL1 TMEM253 ST3GAL4 IFT20 LYRM9 SMIM20 ATF6 ATPAF1 PAIP1 CEP70 CDKL3 EDNRB PPIL6 RB1CC1 MTRNR2L12 AFG1L MATN4 SGCD CCDC91 PLK3 HERC6 TSNAX MTHFD2
FCMR SMS REV3L DNAL4 PMM1 UBE2Q2 PDP1 CACUL1 TMEM204 KCNJ10 PET117 UBE4B CSF2RA MAP4K3 WDR81 TIMP2 SAP30L APOC4-APOC2 LRRC28 RGS20 GNG5B PTPRH PROS1 SRGAP2 FYCO1
CCSER2 WDR5B YPEL4 RPL17-C18orf32 CHPT1 CCNB1IP1 FBH1 ARHGAP12 ASB7 IGHMBP2 APOC1 UCN SLC15A4 TMEM81 SLC22A15 MRPS22 DNAAF9 SGK1 IFIT5 MOAP1 LRRC75A SPATA6 NBL1 NQO2 TMED7-TICAM2
MCAM SORBS1 EEF1G BRI3 HPS1 GJB1 CCPG1 DNAJC13 ROPN1 FIG4 OAS2 CEBPG GAS7 GBA1 C1orf52 RWDD2B RNPEPL1 RPL39 CUBN TMEM60 MKNK2 ALG14 C15orf40 GCC1 TIMM9
STK10 SMIM29 TTLL1 C21orf91 ADM2 ACSL1 NCK1 STAT2 RPS17 TDRD3 DDX59 RENBP GTF2B MED19 GPN2 PEX10 ARPC1B KRCC1 VPS26C TDRD9 TMEM117 EVI5 BLTP3A PHLDA2 PLXNC1
KGD4 MKKS ZNF396 TMEM182 ETV4 CYP2U1 IFIT2 ZNF768 ESYT3 TSC22D3 HAGH CDS2 NDUFS8 PPP1R11 FRA10AC1 CERS5 CNTF MRPL21 NEURL2 PTPN9 LRFN4 TMTC2 COPS8 CD164 RNF7
EFCAB5 MESD LZTS1 SEMA4C RAB9A STYXL1 SDHB RTCA MYO10 SLC25A6 PYROXD1 SNX25 MUS81 AKIRIN1 COL20A1 EXTL1 HPS3 PATL1 HSBP1L1 MICAL1 CLIC4 RAB17 PPME1 WASHC3 ASNS
ZNF703 CORO1B SRPX FKBP1A STXBP3 MCMDC2 COMMD6 KAZN COA5 CNIH3 FBXO32 TGDS ZFP91 PIGC C3orf62 STX5 LONRF1 NACA2 ZBED11 ST8SIA1 URB1-DT NHSL1 RPP25 DUSP4 PRNP
HMGXB3 PFKFB4 KLKB1 BORCS7 PHF1 MOSPD1 TFB2M ARV1 DHRS11 AGPAT1 MBNL2 PEX6 LRRC23 PAG1 PDE8A FAM86C1P KAT2B POLB SNUPN GYG2 HPCAL4 IDH1 BAIAP2 NPIPA3 MOK
PRMT2 LAMTOR5 TMEM35B DIP2C MINPP1 TMCC2 FKBP1C MINDY2 ABHD14B SMIM19 COG5 SMIM12 RHCG SUPT7L RPL7 TF APOLD1 OMA1 CEP63 IGBP1 LACTB KLHL41 OASL EPCIP-AS1 FRMD4B
ZBTB24 ACAD10 GARIN1A MPZ NT5C3A VPS26A PRDX5 SMOX C2CD3 FAM184B PRKCE MEAF6 HOXC8 UBXN6 NR4A2 SLC30A5 KIAA0319L RFTN2 S100A13 RAB27A MCOLN3 PPP2R5A EGLN1 SECISBP2L NUPR1
SLFN5 MREG RGS10 CARD16 ELP2 CIRSR LZIC GPR180 FEM1C WDPCP COL5A3 GMPR HEY2 FAAP20 BORCS5 COLGALT2 TRPM8 TMEM232 P2RX7 UCN2 FRMD8 STK16 NEU3 PECR ADHFE1
PIGP SELENOH SIAH1 SPRY2 MTIF3 PNCK DOCK7 MCUR1 SPIRE1 CARS1 COL9A3 POPDC2 LONP1 WHR1 CCDC71L MRPS18A C2orf42 CLK1 FAM13B MACIR MAGED2 ANKRD54 ANKRD13D ALG2 KIF6
DEPDC7 ABCC2 LAMP2 NGRN IFITM10 ANXA5 DDTL RPL4 CC2D2A PRELID3B SLC67A1 ARMCX6 LIPT2 C11orf58 NDUFAF5 PLEKHA5 LAMA1 TTC9C RNF19B ZDHHC24 TSG101 RASD1 TTLL13 PXDC1 OARD1
SH3GLB1 METRN BACE2 PPP1R3B ZFPL1 GNG5 SPART-AS1 BIRC7 IFI44 LHFPL2 SLC6A17 SERF1A RTN4R DNAAF1 ZCCHC24 TMPRSS5 RPL3 IER3 HEBP1 CSNK1A1 PLEKHB1 NPIPA2 CAPG LGI3 CTHRC1
HERPUD1 STX16 CBY1 PCED1A ZNF717 VDAC2 ST6GALNAC3 TRIP4 RPS19BP1 COPA ARAP1 SNCA ACVR1C MORN4 LURAP1 PLEKHH1 KCTD15 DNAH2 COQ10B MTFR1L KPNA4 LAMTOR3 KLHL21 ELMO2 RNF144A
ST20-MTHFS KRABD4 ETV3 PPAN-P2RY11 FAHD1 SCARF2 A1BG C10orf90 MRPL46 CTSB GTF2H2 EVA1B GSTT2B CYTH3 CPTP PIM3 SHTN1 ERBB3 GOLGA6L10 SETDB2 TEKT3 FAM219B RPL41 ZNF362 NFATC2
ADAMTS17 ADCY1 C3orf38 TFG RAB7A SLC25A25 EIF2B2 ATP6V1D IRS2 OAS1 RAB5A MYO5A TAB3 PTPDC1 CBLB BTBD1 SLC35A5 RPS6KC1 SLC39A14 UNC50 ZNF425 PIGF NPPC EPC2 SF3B6
PIP4P2 C11orf96 MAP3K13 CYB561A3 YRDC GSTT2 KIAA1191 POLL VEGFA PEAK1 TMEM161B TSC22D2 VPS33B NCKAP5L SMAD5 WIPF3 TRIM2 MGAT1 LY6K FRS3 AZI2 GAS2L3 SMIM13 ACOT1 RNF169
NPR1 RPL10A PLOD3 SRRD SHMT2 PARD6G GPBP1L1 C2orf76 FAM228B HMG20A ACP6 LPAR3 CRYZL1 CFAP61 POLR3F PPP1R3F MCC ZC3H7A ZCCHC14 TRIB1 PAFAH2 COA8 AP3D1 USP33 GNG12
ARIH2OS LIAS MYO1D TMEM67 AFAP1L1 RUNX3 TTC9B SCARB2 MED10 FAM114A2 FAM168A MORN2 ANKRD13C ZNF593 MBLAC2 CDPF1 ATP1B3 SNAPC5 SLC35D2 RIPK1 PPP1R37 TFPT ATF3 CEMIP HERC5
TATDN1 SAV1 BOD1 ADCY2 RDH12 GSTM4 PSPH PRELP HOXB7 ARL2 CBR3 SNAPC2 BBS4 HACD1 MRPS15 HOXC6 DNAJB9 APOD LATS2 MAT1A MRPL40 NPHP1 SLC24A1 SLC2A10 ARRDC4
CCL28 HOXD8 CLDN12 PPP1CA CCT6B RAB11FIP2 YWHAZ ITGB3 DNAH14 HARS2 ANKRD37 PARS2 WBP2 LUM SARAF SNX30 SLC23A3 C8orf58 KLF11 ZBTB8A ECM1 GRINA MED15 SLC35B2 ADGRG3
HABP4 RAB13 CPEB1 ANO4 TMEM134 SCAPER SLC26A2 TBC1D10A TNPO1 DNAJC4 LINC01588 GSTP1 GTPBP2 H1-0 NGFR HHAT TMEM53 HLA-C CYB5D2 NUBPL MGAT5 CTSA KCNS1 EVA1C AKAP19
PANK3 PINX1 XYLB COL6A6 TIMP3 TCP10L FRMD4A DUSP14 DACT1 TSSK3 LEF1 BLOC1S2 ATP6V0A4 PLXNB3 AK2 SLC7A11 GOLGA6L19 SERPINA5 STRC CHMP2B RAI1 ZNF648 LRRC41 GNPDA1 RYK
ILKAP C19orf12 SNX32 TAF9 BTN2A2 FPGT ITPRID2 SEPHS2 ATP6V0D2 ZBTB22 LGALS3BP MFSD2B FAM227B BTBD3 SZRD1 POU3F2 GPR19 DNAI3 RP9 KIAA1614 UFM1 HDAC11 HLX ADAM17 NEK7
BTD NFU1 RPS8 TNFSF12 NMNAT1 ETFBKMT GCNT2 SLC5A10 RPS12 ZNF311 FZD6 TMEM101 SLC35E2B SERF1B IL17D RAB6B NHEJ1 ERP29 CTSL C6orf62 TATDN3 CNBP KCNH1 GIN1 ADIPOR2
CRTAC1 AEBP1 GOLGA7 ADGRG1 PHLDA1 IL6R ZFP69 CUTA DNAH6 CHST6 ANGPTL1 ATP10A CMC1 PARVB ARPIN-AP3S2 TCP11L2 TMEM59 UBE2F EAPP ATP6AP1L SGK3 MICAL3 AKT3 C1orf115 TSPAN4
HOXC9 TMEM223

Low expression (911):
ENPP4 KNSTRN PRDX1 PBDC1 SCML2 MAP3K4 SLC40A1 NFATC2IP MCM2 ASB16 POLD1 MCM5 E2F8 RTEL1 ZNF75D DDX11 TUBA1B FPGS DBNL WDR62 TUBGCP4 TRIM17 PHKB FANCA SRCAP
KNL1 ZNF646 ZGRF1 NOSTRIN NCAPG2 POLA2 NCAPD3 HNRNPL TIMELESS SLX4 NCAPH BUB1B SMARCC2 TTI1 ZWINT DDIAS TRIM59 TAOK2 KIF18B NUDT1 ARHGAP11B CEP72 LDLR HAUS5 EZH2
RRM1 KIF24 KIF22 MCM10 EIF3B CENATAC THOP1 PCSK7 AQR EMSY TACC3 PNKP HELLS ZEB1 ATRIP FOXP1 POLE SPC24 NOP9 FANCG RAD51 NUSAP1 VCP SMC2 OTUD7A
TGM1 CENPT MATCAP1 CDC45 EME2 PROSER3 UBAP2L WDR6 SIPA1L3 PSMC3 MCM4 ARHGAP11A NAA16 HSPA8 ODF2 POC1B-GALNT4 FANCD2 CHEK1 NKTR CCNE1 NUP188 RAB8A BARD1 UBAP2 PPP5C
PPP2R1B UBR7 PRSS36 ZNF573 SLC7A6 RRM2 MYLK2 ANAPC2 LETM1 KATNBL1 XRCC2 FEN1 SIDT2 NFRKB UBE2T DNMT1 SMPD4 RAD54L ZNF142 CMIP ARHGAP33 MED25 ARL17B FAM120B CENPP
CLSPN GOLGA8Q EHD3 NNAT CPE GJA1 PPIL2 EHMT1 CEP43 MYL9 H2AZ2 KMT2A DGKE HAUS7 ACTB TICRR GYS1 CREBZF COL1A1 TUBGCP6 ZSCAN5A CCP110 PRMT1 LIG1 C9orf163
TDP1 GLCCI1 CHTF18 MCM7 DDX23 TTLL5 AIFM3 TRIP13 U2AF2 RACGAP1 PARP2 DNA2 SLC6A6 WDR76 CALR CEP152 ARL17A PTOV1 GVQW1 RBM25 SUSD1 PIF1 CDAN1 PITX1-AS1 ERCC6L
NUP43 PRPF4 PODXL PLK4 IFT122 CCNA2 ARFRP1 SULT1A4 TCP1 ZMIZ2 POLR2A CBX5 CCDC81 USP7 CTPS1 GLIPR1 TP53BP1 CCNF WTAP MFAP1 CENPO ZNF169 MKI67 FOXRED1 CALM3
MMS22L TBC1D10B ILF3 DNAJC17 RGS17 TFRC CCNK HCFC1 PRPF31 DNM2 PSMC5 ARHGEF39 SCAF1 DSC2 CGNL1 RFESD CYP1B1 GOLGA8T CAVIN2 ZNF488 GOLGA8J GOLGA8K GOLGA8M OCLM SRRT
CEP295 ZNF154 PNP TATDN2 PABIR2 AHSA2P LPCAT4 POLE2 KLLN SETD1A FANCC RNASEH2A CSTF2 NOM1 HNRNPD XRCC3 UNKL YLPM1 TRIM28 APH1B CDK9 UBE4A DAGLB SMC4 UBA6
CHST15 SMC1A ORC6 OIP5 GPATCH1 SNRNP25 CLK2 FBXO5 PROX2 TUBB4B FBL ZNF445 PRDM10 SPICE1 POLD2 ZNF101 GOLGA8O MYBL2 ORC2 DNAJB7 AQP1 DDX51 GOLGA8R XPO1 ESPL1
HNRNPA2B1 ZNF48 H2AX RTF1 ACKR4 FOXD4L4 DLG2 ZNF587 SF1 USP5 NAT10 TRA2A SPAG5 LMNB1 FAM156A RBM14 MEST HASPIN B3GAT2 ARRDC1-AS1 OPA3 CAMK1D GOLGA8N RNF26 MAPK8IP3
NDRG4 HNRNPUL1 AGAP10P BRIP1 PLK1 NUDT21 EED PAICS RAD50 MYO19 ACAD8 GPR68 ALYREF TFDP1 KNTC1 GPATCH2L TMC5 MAP1S SARS2 CTDSPL2 MUC6 GSE1 TYMS TTF2 SEMA4D
FAAH2 TMEM37 ROR2 PCSK5 GPRC5C CD163L1 PARM1 ACKR3 ANK1 HHEX LMNB2 ARAF METAP1 HSP90AA1 PASK SRSF1 RTEL1-TNFRSF6B INTS4 ANKRD36 RBM33 GINS2 ATAD5 RUVBL2 SCAP ZBTB40
ALG10 TONSL NOL6 WDR90 MRE11 SMCO4 C15orf62 MAD2L1 ADAT2 ARFGAP2 DCAF1 HMGB3 PTBP1 TAF15 NUP62 EML6 ARCN1 PRMT5 PRIM1 TAGLN TRIM52 STX1B EMC4 CDYL2 CABLES2
PRPF3 KIF18A AP1G1 POLR1G KIF4A AGAP9 MTHFD1 NEURL4 EZR MYL6 GGA3 MIGA2 TTN ZNF443 DTL PRG4 CCNE2 ZC3H4 ZNF276 TNPO2 OTULINL PRMT7 SPDYE1 CHAF1A SF3B4
SNRNP70 STK26 TOP2A GTF3C1 ERV3-1 ZNF324B CNOT3 CLPTM1L PKMYT1 EML1 SORL1 PDS5B CASP2 VARS1 EME1 DPF3 STAG3 DNAH17 TEDC2 ARGLU1 DHX38 NUP107 PGBD4 TET2 SLC15A2
TSPAN18 EDN1 CXCL12 ME3 PITX1 PADI2 CLEC4A IKZF2 ADIRF ACTA1 ZNF160 MAN1A1 FAABTP PIDD1 CDCA3 SMC1B DOLPP1 SPG7 MLH3 FIRRM AKT2 COL3A1 TSLIG3A POP1 KIF15
TJP2 FOXD4L5 SERPINB9 ZNF852 ZC3H12A SETD5 PSMB1 NFKBID ZFYVE19 TCF4 ARHGAP1 CDC25A PCED1B POLH RCC1 HROB SPIN4 TMEM184A TRIM24 TRAIP SAP130 DDX6 FAN1 MGA THAP12
ZBTB44 NADK2 BRD9 E2F2 ASF1B PSMC4 ING2 GEMIN4 PLCH1 RPS6KB1 CD14 PDAP1 GINS4 EPM2AIP1 CNOT4 TMPO SLC60A2 RAPGEFL1 CENPE POLQ USP42 RECQL4 BCAS4 RASIP1 SMC5
MTA2 JMJD7-PLA2G4B SLC43A2 HIC1 CHAF1B CRACR2B PHKG2 MXRA8 ATAD2 NFATC3 FTO ASPM TTK STX4 EDC4 STON2 RFC5 CLSTN3 EFNB2 PUS7L GOLGA8IP ISL2 METTL22 SUGP2 TESMIN
PPM1L RBL1 GPR135 GCN1 C21orf58 SPC25 PTPN6 XRCC1 UPF1 CNTROB GALNT16 MGMT TDRD12 GRIN3B LINC02901 RASGRP2 INA B3GALT5 CAMSAP3 SLC9A2 TUBA4A KIAA0319 CDK10 CWF19L2 ALDOC
TARDBP KLHDC4 MARCHF1 NFX1 TMC4 FAM156B NCAPD2 GRWD1 PSMD1 EFTUD2 SIPA1L1 UBA1 SIK3 ORC1 KIF4B RAVER1 CYP2D6 RMDN3 ZFC3H1 GLS2 ACAT2 TBC1D13 SS18 EXOSC2 RAF1
HIRIP3 RHOU MECOM NUTF2 RHOT2 NPR3 NAA15 USP28 H2BC13 ZDHHC3 SNAI3 PCLAF DGKA CSPG5 TPX2 ESCO2 KIAA1217 POM121C ANO9 BMAL2 TNFAIP8 MIS18BP1 SRPRB NAA80 GPR75
PHRF1 OSMR CCDC32 ZNF180 TSPAN5 FOXN3 PLAA GPR137C VDAC3 RPA3 CATSPER2 SULT1A2 CCDC150 GOLGA8S FZR1 ZNF33A COA1 MCRS1 WDR5 ZNF574 ELAVL1 DPAGT1 PRR12 EIF2AK1 KMT5C
MPP7 TROAP GLYR1 NET1 RMI1 FDXACB1 CENPI PAGR1 PDE7A ACIN1 GCOM1 DOP1A FANCI TLE4 PSD4 E2F1 TELO2 PSMD3 NDUFAF1 CHDH TRAFD1 CDC6 DLGAP5 HUWE1 ZNF682
B3GNT3 ANGPTL2 KRT16 CCDC3 KCNC3 VIPR1 ERG COL10A1 ZNF285 GREM1 PNMA8A MKRN2OS SDK1 H4C2 WDR4 SRSF7 PAXIP1 FUS SUV39H1 WDR86 ABCC1 RFX2 PCGF3 IPO8 DUS2
NSD2 SLC12A6 MED12L UBE2E2 NUDT16L1 H2BC7 AAAS RBM26 CENPN ZNF83 PTDSS1 FKBP4 SELENOI SHQ1 ZNF559-ZNF177 L3MBTL1 BUD13 RPUSD2 ACER3 TCERG1 ELAC2 ALG8 CDT1 TMEM143 G2E3
ABAT ARRDC3 VPS39 EI24 NDOR1 TUBA1C FOXD4 PLAGL1 SKA3 TOR3A PHKG1 NRM H2AC17 C19orf47 SERF2 CD2BP2 LY6G5B STIM2 GSTCD PDPR CRB2 SNX17 SF3B3 NAA40 PSMD11
COX6B1 CLPTM1 RELCH TVP23A LRRC37A3 GDF11 EBP CEP192 DNASE1 SCAF11 RAD51AP1 TLCD3B GEN1 CDK5RAP3 OXTR PRSS53 UBTF CHST14 TRRAP ATP2A3 TTC34 STT3A CLTCL1 FANCM DAPK2
WWP2 GOLGA8G SCAND3 DAND5 HEYL ITPRIPL1 SERPINB5 KCNJ15 ITGAL RGMA RASAL3 HENMT1 EREG HPD PEG3 VWDE CYP4F3 ABHD12B C9orf152 ST8SIA5 SMOC1 CFAP73 CLDN9 ILDR2 FAM47E-STBD1
ANKRD61 COPS6 B4GALNT1 RUMY1 SHCBP1 SFI1 RBM6 ATP9B MRPL18 NAA60 EXO1 ANKEF1 DGCR8 KIFC1 SNX22 RCN3 SLF1 FAAH RNF40 FGF18 PRKD2 RFWD3 FKBP5 PIGN DDX39A
SLC29A1 CENPM SUPT16H SAFB2 ABCA7 SYNCRIP STRN4 LETM2 ZNF799 RALBP1 CASTOR2 LMBRD2 RBPJ UNG RUMY4 LAS1L TJP3 RAB3IP BRI3BP SNRNP200 ZC3H18 GNL3L CLCN4 DDA1 STIP1
SAMD1 FGD6 PAFAH1B2 ZC3H12D FUT8 GATA3 BLTP3B LBR MAN2C1 BAHD1 HDGF ANKLE2 INPP5D HCG27 NELFB REL CCM2 TPGS2 BRCA2 ELMO1 GAS6 LPCAT3 PAOX LRRC37A2 GDPD3
BCO2 CDRT15 PDCD6IP DHX9 LENG8 HNRNPU XPO6 ZNF784 MST1 GTSE1 MED24 JPT1 FOXK1 PIM1 IPO4 AP1B1 ZNF44 RFC3 CCER2 MTCH2 MPDU1 HMGB2 FOXM1 EVPL OSBPL3
BRAT1 CHERP DLAT THOC2 PDCL TUBB PRDM1 ARNT PHF11 CLDN7 ERVW-1 EBF1 GUCY1B1 ALOX5 PRSS16 GSTT1 CLDN3 APOA1 ANKRD22 RBP4 LYPD6B THSD7A NUP62CL NAP1L2 CYS1
ZNF229 FAM131B SLC4A8 EPN3 SULF1 TSPYL5 GPRASP3 CCDC152 ANLN NUP155 ZNF611

Gene set: skmel30
Human melanoma derived from tumor tissue (subcutis metastasis) of a 67-year-old Caucasian man with malignant melanoma in 1975. (BRENDA Tissue and Enzyme Source Ontology, BTO_0002133)
